Organism: Homo sapiens
Source: miEAA, miRWalk Pathways mature

microRNAs (107):
- hsa-let-7a-5p
- hsa-let-7b-5p
- hsa-let-7c-3p
- hsa-let-7e-5p
- hsa-let-7f-5p
- hsa-miR-1-3p
- hsa-miR-100-5p
- hsa-miR-101-3p
- hsa-miR-103a-3p
- hsa-miR-106a-5p
- hsa-miR-106b-3p
- hsa-miR-106b-5p
- hsa-miR-10a-5p
- hsa-miR-1226-3p
- hsa-miR-1226-5p
- hsa-miR-1229-3p
- hsa-miR-124-3p
- hsa-miR-125a-3p
- hsa-miR-125a-5p
- hsa-miR-125b-2-3p
- hsa-miR-125b-5p
- hsa-miR-1260b
- hsa-miR-128-3p
- hsa-miR-1296-5p
- hsa-miR-1301-3p
- hsa-miR-130b-3p
- hsa-miR-130b-5p
- hsa-miR-132-3p
- hsa-miR-145-5p
- hsa-miR-147b-3p
- hsa-miR-148a-3p
- hsa-miR-148b-3p
- hsa-miR-149-5p
- hsa-miR-151a-5p
- hsa-miR-155-5p
- hsa-miR-15a-5p
- hsa-miR-15b-5p
- hsa-miR-16-5p
- hsa-miR-17-3p
- hsa-miR-17-5p
- hsa-miR-181a-5p
- hsa-miR-182-5p
- hsa-miR-183-5p
- hsa-miR-185-5p
- hsa-miR-186-5p
- hsa-miR-18a-3p
- hsa-miR-18a-5p
- hsa-miR-18b-5p
- hsa-miR-192-5p
- hsa-miR-193b-3p
- hsa-miR-196a-5p
- hsa-miR-19b-3p
- hsa-miR-20a-5p
- hsa-miR-215-5p
- hsa-miR-218-5p
- hsa-miR-221-3p
- hsa-miR-222-3p
- hsa-miR-23a-3p
- hsa-miR-23b-3p
- hsa-miR-24-3p
- hsa-miR-26a-5p
- hsa-miR-26b-5p
- hsa-miR-27b-3p
- hsa-miR-30a-5p
- hsa-miR-30b-5p
- hsa-miR-30c-5p
- hsa-miR-30e-5p
- hsa-miR-3181
- hsa-miR-3200-3p
- hsa-miR-320a-3p
- hsa-miR-320b
- hsa-miR-324-3p
- hsa-miR-324-5p
- hsa-miR-328-3p
- hsa-miR-331-3p
- hsa-miR-335-5p
- hsa-miR-339-3p
- hsa-miR-339-5p
- hsa-miR-361-5p
- hsa-miR-374b-5p
- hsa-miR-421
- hsa-miR-423-3p
- hsa-miR-423-5p
- hsa-miR-455-3p
- hsa-miR-484
- hsa-miR-503-5p
- hsa-miR-505-5p
- hsa-miR-548b-3p
- hsa-miR-590-3p
- hsa-miR-615-3p
- hsa-miR-629-3p
- hsa-miR-629-5p
- hsa-miR-652-3p
- hsa-miR-671-5p
- hsa-miR-7-5p
- hsa-miR-744-5p
- hsa-miR-760
- hsa-miR-769-3p
- hsa-miR-877-3p
- hsa-miR-877-5p
- hsa-miR-9-5p
- hsa-miR-92a-3p
- hsa-miR-92b-3p
- hsa-miR-93-5p
- hsa-miR-940
- hsa-miR-98-5p
- hsa-miR-99a-5p

microRNA set: hsa00190 Oxidative phosphorylation
